# Decreased platelet glycoprotein Ib

Organism: Homo sapiens
Source: Human Phenotype Ontology gene annotations

Decreased platelet cell membrane concentration of glycoprotein Ib.

Genes with this phenotype in their diseases (1):
- SLC35A1 (solute carrier family 35 member A1): SLC35A1-congenital disorder of glycosylation (OMIM:603585)

Identifier: HP:0031156
Parent terms: is a Abnormal platelet membrane protein expression
